Disease: infantile parkinsonism-dystonia 2
Species: Drosophila melanogaster
Database: Alliance of Genome Resources disease annotations
Description: A movement disease characterized by parkinsonism, dystonia, poor fine motor skills, and autonomic dysfunction including abnormal sweating, cold extremities, and poor sleep that has material basis in homozygous mutation in the SLC18A2 gene on chromosome 10q25.3.
Identifier: DOID:0070490
Synonyms: brain dopamine-serotonin vesicular transport disease; brain monoamine vesicular transport disease; PKDYS2; SLC18A2-RELATED CONDITION
Parent terms: is a autosomal recessive disease; is a dopamine transporter deficiency syndrome
Evidence codes: IEA electronic annotation

Associated genes (1):
- Vmat (Vesicular monoamine transporter): implicated via orthology, IEA based on SLC18A2 (Hsa)
